# BCOR 27268052 Chip-Seq Bcells Human

Organism: Homo sapiens
Source: Enrichr library ChEA 2022
Set type: target genes near binding peaks of a transcription factor in ChIP experiments
Resource: https://maayanlab.cloud/chea3/

Genes (1573):
WDR81, TOR2A, PFKL, GALNT6, PRDX2, CRTC2, SLC17A8, GGA2, IRF7, CCNDBP1, TLR2, AGPAT3, AQP12B, VAMP1, KRT33A, EDF1, CNTNAP1, EGLN3, C2CD2, CAPNS2, FAM181B, UCK1, PTPRJ, PRSS53, ASTL,
SLC25A11, TMED2, REXO1, PCGF6, PRAF2, SVOPL, TAAR8, RALGDS, DUSP5, PEBP4, PCDHGC5, PADI4, SH3GLB2, TXNDC15, H6PD, BRF2, CD180, PSG2, ZAN, RAB26, NDUFA2, KLK12, ADAM17, CD24, ZNF213,
TPCN2, CFAP144, PHLDB1, MORN4, CREBL2, PTPRT, SYNGR2, RIMS4, PGD, TTC28, DUSP14, CUL1, OR10K1, RP2, ACADVL, DNMT3L, IGF2BP2, ETV4, PILRB, PKD1L1, LRRC56, RIPK4, HES7, SCNN1D, GDF15,
GNG8, IFNA2, TBK1, ALDH9A1, ZFYVE21, COPS7A, ABHD14A, SNX29, SNAPC4, WDR90, TAS2R46, RBM17, PGLYRP4, FANCG, TGM2, OR10Z1, EIF4EBP3, KRT81, ZNF251, ST3GAL1, FOSB, MYH7, LNPEP, CBX8, CCL3L3,
GAMT, RPL3L, BTNL3, ZNF619, SAR1A, SYNCRIP, BACE2, GHRL, TUBGCP4, THRAP3, ZNF284, TAGAP, CCDC13, RGP1, PRPSAP1, CCDC30, TNFRSF19, MYH9, TBC1D2, PADI2, SLC6A6, BCL6, ACTB, SMARCC1, PAEP,
CCL5, RNH1, HRG, NCOA7, TLR7, PRDM12, TRH, SLC46A3, BMS1, CAPG, USP54, ATP1A1, SP2, MAMLD1, KRT79, NDUFV3, DTNBP1, VCP, MSI1, PTH1R, CD14, AK2, FRAT1, SF1, ATG16L2,
NFS1, LIN28A, FGFBP3, SAMD11, OASL, UBR2, ATP1B2, ROPN1, ESR2, RBX1, ADRA1B, POLR3C, RPL7L1, GTSF1, GABRD, KLHL22, STAR, SLC22A11, B4GALT5, PPP1R2, ZBTB24, RECQL5, IFT88, IL4R, GNG7,
TMEM176A, DNAJB8, VILL, BBS4, RBM18, EXOC3, BAZ2B, SYNGR1, SLC6A18, ZNF713, SFRP2, LAX1, SPI1, LPIN1, LCN9, BCLAF1, MCM8, RAB35, CHKA, SEMA3B, UBLCP1, PSMB7, IGSF10, RAB4A, TOMM7,
ZNF641, PHF23, IDH3G, RHCE, MYD88, RDH11, DDX49, ZNF845, MRAS, CLPTM1L, PDCD6, CST6, CTNNAL1, DDX46, ATP6V0A2, PTK6, CCL19, SOX12, BST2, SPATC1, DAGLB, SOX13, ARSJ, HERPUD2, UBXN1,
HSPA12B, NT5C1A, CYP20A1, R3HDML, SIT1, ANKRD46, ABCB1, DUSP1, LELP1, HSD17B10, PPEF2, ABCB8, PSKH1, GNB3, ALG6, SEC23B, NTNG2, SHROOM3, FEV, IFITM1, PM20D2, ZNF7, ARHGAP6, IL11RA, CDC42EP1,
ASPRV1, RPS19BP1, ZKSCAN4, ANKRD6, PTPRN, IL17RC, CTHRC1, GDF9, GARNL3, DUSP9, HAGHL, CYP17A1, ARFGAP1, TLR6, HDC, ATP2A1, HPDL, KHDRBS1, PKP3, GRPEL2, CBS, ATOX1, C1QTNF2, CYP2W1, ZNF281,
OR52W1, WDR18, FBXL15, ANO9, CDK8, HSD3B7, SLC29A2, ACTR6, TMPPE, SPDYE3, MTA2, TNFRSF10A, ARRDC2, MECP2, PPP1R7, EN2, ADH6, MCHR1, ECT2L, PPP2R5D, DNAH17, WEE1, CIITA, TAOK2, TP63,
LCN10, SLC39A5, F12, HES2, KRT17, ANXA7, CSTF2, CSRP3, CCDC69, REXO4, ZNF157, VPS37D, LRRC25, DAP, OR13C5, FBXW9, ANXA4, SLC5A7, MARCO, ZKSCAN1, ZCCHC3, APOD, GPR62, NR1H2, TYSND1,
PIP5KL1, CLIP2, PDE6A, GAPT, COL20A1, AEN, KANK3, VIL1, GNAI2, CSTB, LIN54, COPG2, HOXA5, AP1S1, ISY1, SLC34A1, EVI5L, CAD, ZNF483, ARRB1, EIF2S3, KCNK5, EIF4G2, SF3A2, PLLP,
EPS8L2, MED24, FADS6, FLRT1, ZNF573, SLK, MAML1, SEC31B, SNRPE, RSF1, PATE3, SPAG8, ZNF527, LCK, PPP1CB, ANO1, FBXO10, KRTAP19-1, PROZ, YKT6, OR4Q3, KCNC4, NKAIN4, ANKRD13D, SPEM1,
RFC1, MRPL28, GSTO1, ECE2, RELA, PKD2L1, LHX3, TMEM167B, PCOLCE2, VPS29, KCNJ6, MBOAT7, CALR3, PPM1M, TGM7, GPR21, CHID1, XKR7, TARM1, ZNF224, ARF6, NOL4, HOXC5, EPHX3, TSC22D4,
KIF26A, KPRP, PKMYT1, ST3GAL2, HNRNPH1, ZNF747, RNF113B, ZNF707, RNASEH2B, NFIB, PODNL1, KREMEN2, SLC30A2, PDPN, SHC2, ACAP1, MT3, RHOG, SEC63, VDAC3, EPB42, KRT86, SHKBP1, DNLZ, DNAJC11,
PRDM1, CACNA1I, PLVAP, CAMK1, GTPBP2, SRMS, MAP4K2, ZFYVE9, OR10J1, RHOT1, ALOX12B, ASGR1, FMO3, RTN4IP1, CREB3L1, P2RX7, ZER1, PDLIM4, ZACN, SPNS2, PHF6, SPATS1, HOXA6, BCL2L13, MRPS25,
DPEP3, ESYT1, CEACAM19, CDC37, CD9, LAMA5, USH1G, LILRB2, NTN3, SERTAD1, PSG7, HORMAD2, RIMBP2, NCF2, COLEC11, CFAP184, LDB3, JRK, HAPLN4, SP3, TMEM61, ZDHHC18, COL5A1, SERINC5, CEND1,
RHOT2, ZNF703, LCN1, SEMG2, GP1BA, SHPK, SLURP1, SERPINB1, MAP2K5, SLC5A5, GSDMB, MAPK8IP3, PMP2, GNPTG, ARHGEF3, DNAJB12, ATP6V0A1, LAIR1, CDC42EP2, TRAF3, ZG16, AHNAK, ICAM5, USP36, FJX1,
RFESD, ST6GALNAC4, EIF2B1, HOXA9, SEC22C, TPPP, GATA1, RRP7A, TFAP4, SIGMAR1, STIM1, GPR3, SDC4, KCNK9, GIMAP2, LTF, CD2BP2, SMARCE1, DNASE1, RERE, C1QTNF3, NPC1L1, DAPK2, LPAR5, DOLPP1,
LRRC15, IQCB1, PDE4A, TBX6, TRIM8, CHD7, LTC4S, AMZ1, GJC3, GALK1, UQCRH, SLC6A19, OR6C1, NRXN2, PPIAL4D, AUH, LGALS9, HBM, CNRIP1, TET3, SERPINA1, P2RY11, TCEA3, UBE2G1, GRID1,
SRF, CSK, PNPLA2, TNNI2, MAP3K2, SMOC1, SEPHS2, ZNF277, TRIM54, PRM2, ATAD2B, S100A6, NOP2, KCTD2, LENEP, LDLRAD2, DDX3X, ANKRD53, CLEC7A, FLYWCH1, TM7SF2, ACACB, IQSEC1, CDK5R2, WDR6,
NPTN, KRT222, TUBA4B, UNKL, FNBP1, HES5, PRPF8, CDH5, NQO2, RWDD1, PRDX1, PLXND1, LFNG, SGSM2, PDCD2L, LRRC46, GIMAP1, INPP5D, SUMF1, KRTAP4-1, ZFPM1, RNF157, RPTOR, GRWD1, LCT,
SRRM3, ZNF425, IL13RA1, RAB8A, SLC24A1, NDUFB9, ZNF222, MAFK, ASRGL1, QSOX2, HYAL1, TLN1, KIF14, SYVN1, MAFA, TAF8, PROP1, CREM, GNA15, GJB2, RAB3A, CIMAP1D, IFNA8, SSR3, KCNH2,
HPGD, SSX3, CEBPE, CD82, IL17RE, BRD10, IL31, CYP26C1, ARFGEF2, ZNF627, COQ6, ZC3H8, RBM4, CCS, ETFB, SLC11A1, MAP3K6, RNF220, OR2V2, KLF10, BPI, ZNF501, SHBG, PKNOX1, STK11,
MRPL46, YTHDF1, ZNF480, TMEM179, KRTCAP3, SLC39A4, RFT1, BCAR3, VWA3A, LUC7L, JDP2, IGF1, KCNK3, CALCB, OR10A4, PFKFB3, TSPYL2, TOM1L1, MRPL11, SNCG, ICAM1, SH3D19, TSNARE1, ZNF280A, HCN2,
RAB1B, SCGB1A1, DPP3, MAP3K13, DDX56, GMEB2, CLPB, ADAD1, PDPK1, ZDHHC19, KRT13, TMEM141, GJC2, TCF12, TOP1MT, R3HCC1, SASH3, GMPR, PMM2, ARHGEF18, TFCP2, HPD, ZCWPW1, RPF2, LCN2,
IAH1, ZNF764, JSRP1, POU2AF1, SNRNP35, AAGAB, DGAT1, PRPH, TCEA1, SLC35B2, PCBD2, PSME4, LAMC1, BTN3A3, NMNAT3, CLN6, TOMM22, PPIL1, MYH6, PGLYRP1, AGFG2, MLH3, SAT2, GPAA1, EHD1,
ASB16, EPN2, TNFRSF8, PSMC4, CCDC150, SERPINA5, LANCL3, NAA40, MYOF, KPNA5, ACCSL, SLC5A4, DYNC1H1, TADA2A, MAPRE3, HOXA4, SHC1, IQUB, TUT1, SNX16, ARHGAP17, ZNF562, CDC25B, CA9, KPNA7,
SLC6A2, ZFYVE26, ABCG1, INPP5K, IL32, PDRG1, NUDT16, MLF1, ARID3C, MTCH1, GPN1, SLC9A3, TMED6, MMGT1, SIRT5, CMBL, DDHD2, STOM, IFT172, OPLAH, TRAPPC1, PISD, BEND6, TBC1D10B, CGREF1,
VHL, ZNF449, NAPSA, NAP1L4, MED1, CARD14, HOXB8, SYNRG, ABHD11, CCT7, BRIP1, CIRSR, SET, HNF4A, SH3KBP1, SKI, S100A8, TSR2, HDAC5, NEURL4, BRPF1, DNTT, PAIP1, P2RX1, BTN2A2,
CALHM3, XRCC1, UBXN2A, ZNF609, GNB2, DNAJC18, INSIG1, CDHR2, B3GNT7, ZC3H10, ZC3H4, RDH13, PI16, TMEM202, CASKIN1, ICAM4, COL28A1, TNPO1, SCARB2, ESPL1, RNF114, DNASE1L1, FOXH1, TRIM4, RBCK1,
CAPN1, GRIN3B, AGXT, BCAS2, PGRMC2, RTN4R, RGS14, SLC12A1, EDC4, MT4, AZGP1, EEF1A1, IKBKB, BID, RRAGC, PILRA, SYT8, ZNF227, WBP2, NUFIP2, HS3ST6, ATL3, MST1R, RBM14, MAP2K3,
MAPK14, HBA1, BCL3, TTYH2, RAET1L, FAM156B, PBRM1, EEIG1, TNFAIP8, TUSC2, DSPP, GJA9, TBC1D3G, OR4K13, CELSR3, S1PR5, SORBS2, RASGRP1, MAPK13, LARP4, APBA3, SCPEP1, WDR4, HPCAL1, RNF144A,
TMEM184B, S100A7, ZCCHC14, AP1M1, NAA15, CNN2, PTPDC1, SLC45A4, PGAM2, LCAT, ORMDL3, RPS26, SLC6A13, VPS28, GPHA2, ALOXE3, RNASE12, MAS1, USP49, AKT2, GFI1B, RSPO1, TMEM176B, OTOP3, PYGM,
EPO, MTIF2, SLIT1, MXD4, SOCS3, VPS18, ADRB3, IFITM3, RPP14, DSCAM, SNX3, EXOC5, ZNF226, RCC1, ENTPD6, MYBPC3, HDAC6, SCRT2, SATB1, JUP, CLPS, SPATA12, CNOT3, ENG, LYZL6,
CACNA1C, FEN1, GART, IGFL4, TCTN1, ECD, NOD1, BEST2, ADORA2B, PLEC, OPTC, GNB1, TMEM41B, TEKT2, NIPAL3, S100A5, PLAA, ADPGK, RPLP2, UCK2, RELN, TRIM43, VPS13B, FOXE1, RBM3,
CCDC120, TRIM43B, SCRN1, RGPD6, ZNF468, APLNR, EXOSC3, DLGAP5, KRT6B, NOTCH1, TRAF7, DCD, VENTX, CYP1A1, SLC6A3, KIF7, SIRT4, TMEM72, IFFO1, UEVLD, FNBP1L, PLIN5, AAMP, TLR9, MT1X,
ADCK5, BHLHE40, NFKB2, DCAF15, PAQR9, HOXC9, FUT3, B3GNT3, PDIK1L, OR6C70, CEP72, CHST3, HEATR4, KRT35, RHBDL3, ABCA7, CPSF4L, CD300C, ZNF689, SLFNL1, THAP3, LRRC4B, RHO, KYNU, RHBDD2,
ZNF597, DAND5, SYCE2, SARNP, HOMEZ, NDUFAB1, SCOC, OR10A3, OR4D9, MEIS1, CRELD1, SERPINB6, TK2, ETHE1, HSDL2, POLA2, ATP6V1D, TPSD1, CD300A, MS4A15, WIPI2, XRCC3, UTP14A, ZMYND11, NKX6-3,
DCT, TNFRSF1A, ISLR2, CORO7, KLF11, TNFSF9, OR2B2, ARHGAP8, RPL15, CDC34, CDRT15, PPP1R8, MYL3, TAS1R1, STK38, STAMBP, HABP4, KLF2, CANT1, MAK, LIMD1, PIGQ, TMEM212, DIAPH1, PLOD1,
FTSJ1, HSPA9, IRF1, ADAP1, TBC1D10C, CA14, DLG1, NIPAL1, ZNF706, CRIP2, PPP1R12C, SLC5A1, OR1L4, TNK1, PCBP4, PRR7, ARPC4, UCN2, FYN, CLEC1A, GATA5, DUSP22, DND1, NUP153, OR6C68,
PITPNM2, GUCA1A, UBB, KDM2B, SAP130, BCL2L2, MRPS18A, FAM3B, BMP1, OTUB1, SLC17A7, TLK2, CXXC5, FZR1, GDF11, LYPLA2, IFI30, KLF16, SOAT1, CASP3, UBE2Q1, GRK6, MRPS24, ACVRL1, RAB10,
SNRPB, SPATS2, AIRE, PROKR1, STUB1, PPM1E, STK25, FGF1, HSPB8, GRTP1, MOCS3, IRF5, SFN, GAS2L1, PHYHD1, SPINT3, PNKP, BACE1, ITPRIP, STH, DNASE1L3, CRB3, ZNF14, SPTBN1, WIPF2,
CERCAM, RAB11FIP3, PDE7A, TSPAN9, HSD3B1, PLIN3, SLC16A10, EIF3D, KLHL8, GADD45GIP1, AHCTF1, BBS5, TGFB2, SUCNR1, B3GNT4, MCM10, LCE3C, ZNF683, PPP1R16A, TYRO3, GOSR2, POLRMT, CIT, ISCA2, PRR18,
EPHA10, TBXAS1, FCGR2C, RPS6KB2, DSP, BCKDK, TRPV1, SCGB2A1, PTGS1, SLC43A3, WFIKKN1, PSMA5, ERI1, GLIPR1L2, OR8A1, DHX58, PRSS16, CCNG1, TTK, TMEM135, IFNK, PGAP2, STMN1, UNC13D, MAP3K11,
TOB2, HUS1B, MED16, GRID2IP, STX1B, NUP160, XPNPEP2, WFDC1, TMCO1, KRT37, SETX, MYH14, SLC25A38, KRT10, SAMM50, KCNC3, TUFM, CRYAA, CD70, TP53BP2, SLC25A22, SMARCC2, NPC2, VSX2, OR10G2,
UBE2A, TNRC6C, POLM, PYGB, LYPLA1, MGST2, NHLRC3, OST4, TMEM9, CHRNE, PLA2G1B, OR1J4, WNT9B, DCTN3, SSC5D, SNX32, POP7, CD300E, ELOVL3, AFM, POLN, NDUFS8, SNAP23, ATL2, ZMIZ2,
VDR, RUFY1, EGLN2, DEK, KCNJ13, DNMBP, DBNL, PIK3R2, DERL1, ADO, HDAC2, ZNF688, SCRG1, SEMA5B, CA5A, CRH, OR1F1, ATP8B3, HM13, PRIM2, HLX, PRPF38A, WDR91, PSD, PRSS22,
ARFGAP2, CMTM7, OR10H4, FAM53A, TCP11, MLLT10, MCOLN3, LAG3, TTYH3, SLC75A1, GP6, VGLL4, HSPA4, AGTRAP, NDUFA11, HOXA3, KCNG4, FOXN1, MUC6, MYCBP, PIGO, S100P, SLC5A10, DCTN4, ATP6V1C2,
TGFB3, PSMG4, API5, IKZF3, GPR84, USP22, SLC26A11, PLEKHA2, IER3IP1, TUBB2B, HIPK4, GPNMB, KRT2, CPA2, CDC42BPG, GAA, FLII, TREX2, FEM1B, C1QL4, RHOB, DENND5A, ZSCAN10, ASPG, KPNA6,
VAV2, KRT36, PLCD4, UTF1, RAD9A, RFPL1, ZNF620, TBC1D16, NBR1, OPN4, SLC25A2, CAPSL, TFPI2, GUCA2B, ITGA5, VEGFA, SRL, CD27, MIER3, EFCAB8, NFE2L2, CIMAP1A, GPBP1, LEP, RCE1,
CLCN4, ZNF613, SLC25A20, SEPHS1, NKD2, GTF3C5, MRPL43, TESK1, ZMYND12, HERC4, SFMBT1, TMEM205, SLC26A6, LITAF, ANGPTL6, DPF2, GJB4, DISP2, TJAP1, APC, HPSE, LRP2BP, ZFPL1, TRAF1, SLC38A1,
ZSCAN23, KCNK12, GABPB1, PCGF1, ZP2, APCS, FCGR1A, SLC4A7, RNF182, ACTG2, ZNF786, PAX5, TMPRSS2, NRN1L, ADH4, NFASC, TSPAN5, UIMC1, KCTD11, ETV6, GCNT7, KCNG1, PDLIM1, MAP7D1, CEACAM8,
RGN, CD4, COL15A1, SLC22A9, EEPD1, OR4N5, TNP2, MBTPS1, PXT1, EEF2K, SYT7, MYL12A, PGLYRP3, MAN2B1, OTUD5, SNX8, LCE2C, JOSD1, LCE1F, IWS1, VSTM2L, WDR86, CBR3, UQCR11, TMC8,
MRPL54, DNMT3A, RAB14, GET4, NMU, ADAMTS13, CEACAM6, IFNA13, SCAF1, ZNF517, ZNF746, LETM2, CXCL16, SLC4A5, CKMT2, FAM163B, NAAA, ADCY6, TRIM50, PAK2, RRAD, MAPK8IP1, EI24, MARK1, EML3,
TNFRSF4, RPS20, TMCO2, APTX, PPP1CA, KCNN1, NDUFS7, SCGB1D4, USP6, TBC1D22B, HESX1, IFNA1, TIMM13, DUSP26, AP2A1, VAMP2, HCK, GIGYF1, OR2Y1, KCNH4, PLD5, NSUN5, EBP, SYT12, EIF1B,
ID3, NSF, KRT31, CARD9, PNCK, ZMYND15, EFHC1, TOR1B, ATP6V0E1, FAAH, KIAA0586, STARD3, ZNF528, TNS3, TMEM59, FCRL6, SLC38A3, CLCF1, GPR162, DNMT1, C1QBP, ZNF766, BIN1, SPMAP2, MIB2,
ASPHD1, NBEAL2, WDTC1, PRKACB, SCN8A, GPR19, RCOR1, FUZ, CA3, PXK, CNOT12, ZNF623, FGF8, DDB1, GRHPR, CYP3A43, RBM44, LAMB3, FAM32A, PIM1, NTSR2, STOML2, UHRF2, MAT2A, JPH3,
NHERF4, ECH1, PPP1R1A, DEGS1, GPR146, MAD1L1, TMEM11, FDFT1, MUSK, MAP1S, CDR2L, ITGAL, PITX3, FABP5, ZNF846, RRAGD, DHX30, YWHAE, CYP2A13, MERTK, ZNF718, NHSL3, GMNN, SH3BP1, AMN,
HRNR, TMEM219, TMEM41A, FASTK, MEGF6, MS4A10, GSTM1, KDM2A, OR5A2, SERINC2, PMPCA, ACO2, CYP4F11, LGALS1, P4HTM, RPL37, EYA2, NOL9, TMEM179B, CCNF, SPDYC, CTSW, CATSPER1, SERPINE3, ZC3H11A,
ANK1, INO80, JUND, ASAP3, ERI2, SLC7A1, LILRA2, PTPN12, HDAC7, CRK, UQCRC1, ZNF385A, DOT1L, FANCE, SGSM1, ATOH7, SLC27A1, DUSP11, CEACAM18, RAP1GAP, BTN3A2, TMPO, VASN

Study: PMID:27268052
